VAX1 (ventral anterior homeobox 1)
Homo sapiens, ChEA3 tissue library, lymphatic

Content: genes co-expressed with the factor in samples of this tissue

Co-expressed genes (300):
OR7E93P, RPL39P31, RP11-649E7.8, IGKV6D-41, OR5B1P, RP11-307O1.1, RP1-152L7.9, RP11-413E1.2, CLEC2A, AC007908.1, CASKP1, IGHV1OR16-3, RP11-697H9.5, RP11-541E12.1, MTCO1P4, RP11-330C7.4, DDX11L8, AC019084.7, RP11-299J3.6, RP11-136I13.2, RP11-297K7.1, RP11-51L5.2, MAGOH3P, PLET1, AC079199.2,
PRDM12, AC008759.1, RPL21P121, CDCP2, RPL34P23, LRRC72, BANF1P1, DPY19L2P5, MTND2P19, AP1B1P1, RP11-438N5.2, AL022345.7, MTND3P23, MTND4P34, RP11-170N16.2, NT5CP1, RP11-697E2.7, HSD3BP4, RP3-366N23.4, RP11-766H1.1, AC002984.2, RP1-273P12.1, CTD-2501B8.1, COX6CP17, TRBV7-5,
IGLV3-16, TRAJ21, HSPE1P25, RP11-101B14.4, FAF2P1, RP11-108B14.4, C1QL2, RP11-173A6.2, GOLGA2P4, SMR3B, RBMX2P1, AC125238.2, C4orf17, KCNJ9, NKAIN3, AC007919.19, TRAJ29, RP11-55K22.2, AL590762.10, MARK2P9, RP11-568G11.5, RPS15AP16, RP4-800M22.2, WFIKKN2, GJD4,
RPL13P4, RP11-611O2.2, RPL23AP55, RP11-10L12.1, AMD1P3, DDX11L5, RPL12P21, BNIP5, FMO8P, RPS27P16, RP11-382D8.3, SPDYE19P, CH17-125A10.1, MTND5P25, HMGB1P20, RP11-506B6.7, SNRPCP4, RP11-162G10.1, RP11-101B14.1, RP13-15M17.1, RP11-1060J15.3, BUB3P1, NEFM, FAM197Y3, VN1R65P,
AC073476.1, CSNK1A1P3, KRT8P23, MTCO3P44, RPL21P136, DPRXP4, RP11-769N21.2, RP11-677N16.1, CDCA4P1, FAM204CP, C7orf25, IGKV3OR2-268, CTD-2218G20.1, RP11-330L19.2, RP11-289A15.1, RP11-365D9.1, RP11-597M17.3, FBXO28, POLHP1, MTND4LP7, VPS26BP1, RP11-17P16.2, MTND5P33, CR1L, RIBC1,
CLEC4GP1, IGKV7-3, NUTM1, NDUFB4P3, RP11-69M1.3, MTND1P11, AL355480.3, OPN1LW, ZNF747, GUCA1B, MTCO3P23, RP11-326A13.3, SMIM17, TRBV18, AC005154.8, ANKRD31, RPL23AP23, HNRNPA1P35, RP11-568K15.2, DYNLL1P2, RP11-349G13.1, FGFBP3, SLC10A2, RP11-430L17.1, ANKRD7,
ATP5PBP1, TRAV8-1, RPS3AP12, C16orf95, RAD51AP1P1, RP5-862P8.3, FNDC7, FAM9A, CEACAMP3, RP11-330M2.3, RP11-416L21.2, RPS20P4, COQ10BP2, ZPLD1, BCLAF1P1, RP11-665C16.1, RPL7P17, TXNL4B, SPATA32, ACTL11P, FRG2C, RPL13P6, TACR1, HNRNPA1P50, ANKRD30BP1,
IL1RN, MTCO1P6, RPL36AP33, OR2D3, CLLU1, AOC2, BOLA2P2, ARB2BP, SRARP, RP11-820K3.4, CIBAR1P2, NPM1P26, DUXAP7, RP11-347J14.4, RP11-231N9.1, TEX38, SLC25A6P3, DIO1, RP3-425P12.4, AC011933.2, B3GNT4, FPR3, ALX4, FCF1P7, TPT1P14,
FFAR4, RP11-14I17.1, RP11-269G24.7, IGHV5-78, RP11-10D7.5, VSTM2A, FABP2, YBX1P8, QRFP, RSL24D1P11, SGSM1, RP11-405L18.4, RP11-392O18.2, EREG, NT5CP2, TRBJ2-2, CYCSP40, NEURL1, TRAJ32, RP11-320P11.1, PDLIM1P4, OR11A1, CCL28, CREG1, CTD-2613O8.1,
MMP19, RP11-144H23.2, CNTN2, GJB7, OVOL2, LA16C-431H6.6, DNAJC19P5, SSX6P, KCTD9P4, REDIC1, RP11-18B3.2, AC069542.1, PCDHGB9P, TRAJ46, SOX8, POGLUT2P1, CDR2L, PRDX3P1, RP11-358L22.2, DUTP7, IGHJ3, RPL35AP23, FTLP6, CTB-179I1.2, PPP1R26P1,
MTND1P8, RPS23P10, TMEM51, CNTD1, RP11-744K17.8, RBAK-RBAKDN, IGKV3D-7, TUBB3P1, ANGPTL7, RP11-662B19.1, HECW1, MTCYBP14, CH17-224D4.2, COX6B1P5, RP11-274J7.3, CTD-2083E4.5, GS1-259H13.7, PKNOX1, IGKV3-20, KCNRG, TEX26, AC079781.7, ZNF736P9Y, SLC39A4, CXorf65,
ISCA2P1, EIF3EP2, TRAJ2, RP1-261D10.1, TRAJ35, RP11-797H7.1, RPS16P5, PUS10, RP11-255E6.5, GDF5-AS1, SLC17A7, RP11-113K21.1, ZNF446, WDCP, FABP7, DRC3, FNIP2, CTD-2547L16.3, TAS2R18P, TMEM127, RP11-292B8.2, DLX5, IGHV6-1, FCF1P2, HSPE1P27
